Organism: Homo sapiens
Source: miEAA, miRPathDB WikiPathways mature

microRNAs (84):
- hsa-let-7a-3p
- hsa-let-7b-3p
- hsa-let-7f-1-3p
- hsa-let-7f-2-3p
- hsa-miR-1185-1-3p
- hsa-miR-1185-2-3p
- hsa-miR-125a-5p
- hsa-miR-126-3p
- hsa-miR-1265
- hsa-miR-133b
- hsa-miR-138-5p
- hsa-miR-142-5p
- hsa-miR-143-3p
- hsa-miR-148a-3p
- hsa-miR-148a-5p
- hsa-miR-152-3p
- hsa-miR-155-5p
- hsa-miR-15b-5p
- hsa-miR-181a-5p
- hsa-miR-184
- hsa-miR-196a-5p
- hsa-miR-196b-5p
- hsa-miR-198
- hsa-miR-19a-3p
- hsa-miR-203a-3p
- hsa-miR-206
- hsa-miR-21-3p
- hsa-miR-223-3p
- hsa-miR-224-5p
- hsa-miR-23a-3p
- hsa-miR-23b-3p
- hsa-miR-28-5p
- hsa-miR-29a-3p
- hsa-miR-29b-1-5p
- hsa-miR-29b-3p
- hsa-miR-30c-5p
- hsa-miR-3147
- hsa-miR-3157-5p
- hsa-miR-3191-5p
- hsa-miR-323a-3p
- hsa-miR-326
- hsa-miR-330-5p
- hsa-miR-34a-3p
- hsa-miR-34a-5p
- hsa-miR-34b-3p
- hsa-miR-34c-5p
- hsa-miR-3605-5p
- hsa-miR-3652
- hsa-miR-365a-3p
- hsa-miR-371b-3p
- hsa-miR-374b-5p
- hsa-miR-378a-3p
- hsa-miR-4261
- hsa-miR-429
- hsa-miR-4430
- hsa-miR-448
- hsa-miR-449a
- hsa-miR-451a
- hsa-miR-455-5p
- hsa-miR-4643
- hsa-miR-4689
- hsa-miR-4691-3p
- hsa-miR-4720-3p
- hsa-miR-4789-5p
- hsa-miR-4804-3p
- hsa-miR-487a-3p
- hsa-miR-494-3p
- hsa-miR-5009-3p
- hsa-miR-518c-5p
- hsa-miR-550a-3p
- hsa-miR-5581-3p
- hsa-miR-5590-3p
- hsa-miR-584-5p
- hsa-miR-668-3p
- hsa-miR-6764-3p
- hsa-miR-6789-3p
- hsa-miR-6808-3p
- hsa-miR-6824-3p
- hsa-miR-708-5p
- hsa-miR-7973
- hsa-miR-8080
- hsa-miR-889-5p
- hsa-miR-9-3p
- hsa-miR-98-3p

microRNA set: IL-7 Signaling Pathway
